Phenotype: Adermatoglyphia
Species: Homo sapiens
Database: Human Phenotype Ontology gene annotations
Identifier: HP:0007455
Parent terms: is a Abnormal dermatoglyphics

Genes with this phenotype in their diseases (4):
- SMARCAD1 (SNF2 related chromatin remodeling ATPase with DExD box 1): isolated congenital adermatoglyphia (OMIM:136000); palmoplantar keratoderma-sclerodactyly syndrome (OMIM:181600); BASAN syndrome (OMIM:129200, 15/15)
- TP63 (tumor protein p63): ADULT syndrome (OMIM:103285)
- COL17A1 (collagen type XVII alpha 1 chain): Late-onset junctional epidermolysis bullosa (ORPHA:79406, frequent)
- KRT14 (keratin 14): Naegeli-Franceschetti-Jadassohn syndrome (OMIM:161000); Naegeli-Franceschetti-Jadassohn syndrome (ORPHA:69087, very frequent); dermatopathia pigmentosa reticularis (OMIM:125595)
